# prothoracic gland

Organism: Drosophila melanogaster
Source: FlyBase phenotype annotations (phenotypic class, or the anatomical structure affected)

Component of the larval ring gland that is continuous with the corpus cardiacum at its ventroposterior end, encircles the aorta, and surrounds the medially-located corpus allatum at its dorsoanterior end (Dai and Gilbert, 1991; de Velasco et al., 2004; Nassel and Zandawala, 2020). It is composed of very few cells in the late embryo, but these increase in size and number during larval development (de Velasco et al., 2004). It produces ecdysone and is most active in the early wandering third instar (Dai and Gilbert, 1991; Nassel and Zandawala, 2020). During pupal development, its cells separate, shrink and degenerate and none are found attached to the adult corpus allatum or corpus cardiacum after eclosion (Dai and Gilbert, 1991).

Genes whose perturbation gives this phenotype (8):
- woc (without children): woc<rgl> PMID:10993670
- l(2)gl (lethal (2) giant larvae): l(2)gl<unspecified> PMID:1218730; l(2)gl<unspecified> PMID:5356774
- ecd (ecdysoneless): ecd<1> (heat sensitive) PMID:1786592
- Scr (Sex combs reduced): Scr<4> PMID:24332544
- Su(var)3-7 (Suppressor of variegation 3-7): Su(var)3-7<R2a8> PMID:16234327
- gt (giant): gt<1> (third instar larval stage) PMID:20816678
- Kdm5 (Lysine demethylase 5): Kdm5<140> (third instar larval stage) PMID:31862793
- RpS6 (Ribosomal protein S6): RpS6<WG1288> PMID:22194697

Identifier: FBbt:00001724
Synonyms: PTG; thoracic gland
Parent terms: is a neurohemal organ; is a dorsal ectoderm derivative; part of larval ring gland
